Organism: Mus musculus
Source: miEAA, GO Annotations indirect mature

microRNAs (44):
mmu-miR-1843a-5p mmu-miR-3071-5p mmu-miR-3087-3p mmu-miR-497a-5p mmu-miR-5125 mmu-miR-34b-5p mmu-miR-3110-5p mmu-miR-322-5p mmu-miR-1264-3p mmu-miR-717 mmu-miR-7a-5p mmu-miR-669b-5p mmu-miR-337-3p mmu-miR-3470b mmu-miR-9-5p mmu-miR-495-3p mmu-miR-323-3p mmu-miR-181a-5p mmu-miR-149-5p mmu-miR-503-5p mmu-miR-1907 mmu-miR-3473c mmu-miR-15a-5p mmu-miR-195a-5p mmu-miR-223-3p
mmu-miR-5119 mmu-miR-136-5p mmu-miR-693-3p mmu-miR-1192 mmu-miR-16-5p mmu-miR-425-5p mmu-miR-124-3p mmu-miR-493-3p mmu-miR-3074-2-3p mmu-miR-7b-5p mmu-miR-26a-5p mmu-miR-340-5p mmu-miR-3068-5p mmu-miR-30e-5p mmu-miR-1199-5p mmu-miR-129-5p mmu-miR-15b-5p mmu-miR-190a-5p mmu-miR-5101

microRNA set: nucleosome binding (GO:0031491)
